Salivary basal cell adenoma
Homo sapiens, Human Phenotype Ontology gene annotations

A rare neoplasm consisting of a monomorphic population of basaloid epithelial cells, and it accounts for approximately 1-2% of all salivary gland tumors.

Identifier: HP:6000007
Parent terms: is a Salivary gland neoplasm

Genes with this phenotype in their diseases (1):
- AKT1 (AKT serine/threonine kinase 1): Proteus syndrome (ORPHA:744, occasional)
